Organism: Arabidopsis thaliana
Source: Gene Ontology annotations
Aspect: molecular function
Evidence codes: IBA biological aspect of ancestor; IDA direct assay; IEA electronic annotation; IMP mutant phenotype; TAS traceable author statement

Genes annotated directly (21):
- PUP3 (purine permease 3): enables, TAS PMID:10662864; IEA
- PUP11 (purine permease 11): enables, TAS PMID:10662864; IEA
- PUP16 (purine permease 16): enables, TAS PMID:10662864; IEA
- AZG2 (Xanthine/uracil permease family protein): enables, IMP PMID:19121308; IBA
- PUP9 (purine permease 9): enables, TAS PMID:10662864
- PUP8 (purine permease 8): enables, TAS PMID:10662864; IEA
- PUP15 (purine permease): enables, TAS PMID:10662864; IEA
- PUP1 (purine permease 1): enables, IDA PMID:12662305; IEA
- PUP18 (purine permease 18): enables, TAS PMID:10662864; IEA
- PUP14 (purine permease 14): enables, TAS PMID:10662864; IEA
- PUP6 (purine permease 6): enables, TAS PMID:10662864; IEA
- PUP5 (purine permease 5): enables, TAS PMID:10662864; IEA
- PUP10 (purine permease 10): enables, TAS PMID:10662864; IEA
- PUP4 (purine permease 4): enables, TAS PMID:10662864; IEA
- PUP2 (purine permease 2): enables, TAS PMID:10662864; IEA
- PUP7 (purine permease 7): enables, TAS PMID:10662864; IEA
- PUP19 (purine permease 19): enables, TAS PMID:10662864; IEA
- ATPUP13 (Drug/metabolite transporter superfamily protein): enables, TAS PMID:10662864; IEA
- PUP17 (purine permease 17): enables, TAS PMID:10662864; IEA
- AZG1 (AZA-guanine resistant1): enables, IMP PMID:19121308; IBA
- PUP12 (purine permease 12): enables, TAS PMID:10662864; IEA

Genes annotated directly: enables, IEA (4):
- ATPUP20 (miscRNA)
- AT4G18220 (Drug/metabolite transporter superfamily protein)
- AT4G18205 (Nucleotide-sugar transporter family protein)
- AT1G57980 (Nucleotide-sugar transporter family protein)

Further genes annotated to more specific terms (3):
NAT12, PDE135, UPS5

GO term: purine nucleobase transmembrane transporter activity
Enables the transfer of purine nucleobases, one of the two classes of nitrogen-containing ring compounds found in DNA and RNA, from one side of a membrane to the other.
Identifier: GO:0005345
Synonyms: purine base transmembrane transporter activity
Parent terms: is a nucleobase transmembrane transporter activity
Child terms with annotated genes: adenine transmembrane transporter activity (2); guanine transmembrane transporter activity (2); xanthine transmembrane transporter activity (1)
